Set: Insulin-Resistant Diabetes Mellitus
Species: Homo sapiens
Database: Harmonizome dataset DisGeNET Gene-Disease Associations
Description: A type of diabetes mellitus related not to lack of insulin but rather to lack of response to insulin on the part of the target tissues of insulin such as muscle, fat, and liver cells. This type of diabetes is typically associated with increases both in blood glucose concentrations as will as in fasting and postprandial serum insulin levels. (Human Phenotype Ontology, HP_0000831)
Link: https://www.disgenet.org/browser/0/1/0/C0854110
Set type: disease
Association: gene-disease associations curated from genetic association studies
Measurement: genetic association by data aggregation from genome-wide association and other genetic association studies

Genes (21):
AKT2, ALB, ALMS1, APOA5, CASR, CIDEC, DCAF17, EIF2AK3, GH1, IGF1, INSR, LEP, LEPR, LIPE, LMNA, NSMCE2, PIK3R1, PPARG, PRKAG2, XRCC4, ZMPSTE24
